PMC6538740 F1
Homo sapiens, Enrichr library PFOCR Pathways 2023

Study: PMC6538740
Set type: genes read from a pathway figure of a published paper
Resource: https://pfocr.wikipathways.org/

Genes (45):
- SFN (stratifin)
- MTOR (mechanistic target of rapamycin kinase)
- HSPA4 (heat shock protein family A (Hsp70) member 4)
- TOP1 (DNA topoisomerase I)
- MAPK14 (mitogen-activated protein kinase 14)
- VCP (valosin containing protein)
- XRCC6 (X-ray repair cross complementing 6)
- TUBB (tubulin beta class I)
- STUB1 (STIP1 homology and U-box containing protein 1)
- EGFR (epidermal growth factor receptor)
- CHUK (component of inhibitor of nuclear factor kappa B kinase complex)
- UBC (ubiquitin C)
- CA1 (carbonic anhydrase 1)
- PML (PML nuclear body scaffold)
- VHL (von Hippel-Lindau tumor suppressor)
- RELA (RELA proto-oncogene, NF-kB subunit)
- TRIM26 (tripartite motif containing 26)
- KDR (kinase insert domain receptor)
- SRC (SRC proto-oncogene, non-receptor tyrosine kinase)
- AR (androgen receptor)
- PRKDC (protein kinase, DNA-activated, catalytic subunit)
- ARRB2 (arrestin beta 2)
- APP (amyloid beta precursor protein)
- FN1 (fibronectin 1)
- MYC (MYC proto-oncogene, bHLH transcription factor)
- POR (cytochrome p450 oxidoreductase)
- CTNNB1 (catenin beta 1)
- EEF1G (eukaryotic translation elongation factor 1 gamma)
- TOP2A (DNA topoisomerase II alpha)
- RAF1 (Raf-1 proto-oncogene, serine/threonine kinase)
- RB1 (RB transcriptional corepressor 1)
- CHEK2 (checkpoint kinase 2)
- CDC37 (cell division cycle 37, HSP90 cochaperone)
- TP53 (tumor protein p53)
- YBX1 (Y-box binding protein 1)
- HNRNPK (heterogeneous nuclear ribonucleoprotein K)
- LRPPRC (leucine rich pentatricopeptide repeat containing)
- ATR (ATR checkpoint kinase)
- XPO1 (exportin 1)
- NR1I3 (nuclear receptor subfamily 1 group I member 3)
- STAT3 (signal transducer and activator of transcription 3)
- PIN1 (peptidylprolyl cis/trans isomerase, NIMA-interacting 1)
- CREBBP (CREB binding lysine acetyltransferase)
- NFKBIA (NFKB inhibitor alpha)
- VDR (vitamin D receptor)
